Phenotype: chemical compound accumulation: increased (hydrogen peroxide)
Species: Saccharomyces cerevisiae S288C
Database: Saccharomyces Genome Database phenotype annotations
Parent terms: is a chemical compound accumulation: increased

Genes whose perturbation gives this phenotype (15):
- ADH2 (alcohol dehydrogenase ADH2): null, classical genetics PMID:24153335
- ATG11 (autophagy protein ATG11): null, classical genetics, ethanol (10%), increased ethanol-induced H2O2 production in both null mutant and wt cells, but production is greate PMID:33046676
- ATG32 (mitophagy protein ATG32): null, classical genetics, ethanol (10%), increased ethanol-induced H2O2 production in both null mutant and wt cells, but production is greate PMID:33046676
- BNA6 (nicotinate-nucleotide diphosphorylase (carboxylating)): null, classical genetics, cells in early stationary phase PMID:17110466
- CAT5 (putative monooxygenase CAT5): activation, classical genetics, increased H2O2 generation in mitochondria from the phosphodeficient mutant relative to wt, using NAD PMID:28357388; reduction of function, classical genetics, increased H2O2 generation in mitochondria from the phosphomimetic mutant relative to wt, using NADH  PMID:28357388
- GRE3 (trifunctional aldehyde reductase/xylose reductase/glucose 1-dehydrogenase (NADP(+))): null, classical genetics PMID:24153335
- GSH1 (glutamate--cysteine ligase): null, classical genetics, glucose supplemented YPD, release of H2O2 increased relative to wild type in low (0.5%) glucose; H2O2 levels similar to wild t PMID:29277922
- KSP1 (putative serine/threonine protein kinase KSP1): null, classical genetics, relative H2O2 content increased in mutant; phenotype exacerbated by treatment with MMS PMID:28347693
- MET18 (Met18p): null, heterozygous diploid PMID:28828388
- NPT1 (nicotinate phosphoribosyltransferase): null, classical genetics, cells in early stationary phase PMID:17110466
- PMA1 (H(+)-exporting P2-type ATPase PMA1): repressible, classical genetics PMID:27730338
- PNC1 (nicotinamidase): null, classical genetics, cells in early stationary phase PMID:17110466
- PUT2 (1-pyrroline-5-carboxylate dehydrogenase): null, classical genetics, 16.7 mM urea as a nitrogen source, supplemented with 200 mM  PMID:11532180
- UBI4 (ubiquitin): null, classical genetics PMID:29116578; null, classical genetics, paraquat (2mM) PMID:29116578
- YAP1 (DNA-binding transcription factor YAP1): null, classical genetics, cyanidin (100μg/ml), increased generation of H2O2 relative to wt upon exposure to high concentrations of cyanidin PMID:33145450
